# establishment or maintenance of transmembrane electrochemical gradient

Organism: Drosophila melanogaster
Source: Gene Ontology annotations
Aspect: biological process
Evidence codes: IEA electronic annotation

The directed movement of ions to establish or maintain an electrochemical gradient across a membrane by means of some agent such as a transporter or pore.

Genes annotated directly (2):
- Atpalpha (Na pump alpha subunit): involved in, IEA
- JYalpha (JYalpha): involved in, IEA

Identifier: GO:0010248
Parent terms: is a monoatomic ion transmembrane transport
